LATS1 (large tumor suppressor kinase 1)
Homo sapiens, KEA3, Cheng.PPI library

Content: binding partners compiled by Cheng and colleagues

Interacting proteins (31):
ACTC1, AURKB, CDK1, DCUN1D1, HSP90AA1, HTRA2, ITCH, LATS2, LIMK1, MAST2, MDM2, MOB1A, MOB1B, MOB3A, MOB3B, MOB3C, MOB4, MYC, NUAK1, PPP1R13B, RAC1, RASSF1, SAV1, SRY, STK3,
STK4, WWC1, WWTR1, XIAP, YAP1, ZYX
